Organism: Homo sapiens
Source: Harmonizome dataset GO Molecular Function Annotations 2023
Set type: molecular function
Association: gene-molecular function associations from curated gene annotations
Measurement: association by literature curation

Genes (100):
AKAP8, AKAP8L, ANKRA2, ANKRD1, BCL3, BCOR, BEX4, BHLHE41, BLTP3A, BORCS8-MEF2B, BRMS1, BRMS1L, CAMTA2, CCND1, CHD4, DACT1, DHX36, FOXP3, GCM1, GLI3, GMNN, H1-5, HDAC1, HDAC10, HDAC2,
HDAC3, HDAC4, HDAC5, HDAC6, HDAC9, HES1, HEY2, HIC1, HOXA10, HSP90AA1, HSP90AB1, HSPA1A, HSPA1B, IKZF3, INSM1, KAT2A, KAT2B, KCTD21, KPNA2, LCOR, LEF1, MAGEA1, MAGEA10, MAGEA11, MAGEA12,
MAGEA2, MAGEA3, MAGEA4, MAGEA8, MAGEA9, MAPK8, MEF2A, MEF2C, MEF2D, MIER1, MIER2, MIER3, MTA1, MTA2, MTA3, NACC1, NACC2, NCOR1, NCOR2, NIPBL, NKX3-1, NUDT21, PHB1, PHF6, PKN1,
PKN2, PRKN, PSG1, RAD9A, RBBP4, RELA, SATB2, SFPQ, SIRT2, SMG5, SMYD4, SP2, SPI1, SUDS3, TAL1, TFAP4, THAP7, TP53, TRAF6, TWIST1, UBE2V1, USF1, YWHAB, YWHAE, ZMYND15

Gene set: histone deacetylase binding
Interacting selectively and non-covalently with the enzyme histone deacetylase. (Gene Ontology, GO_0042826)
Link: http://amigo.geneontology.org/amigo/term/GO:0042826
